retinitis
Rattus norvegicus, Rat Genome Database disease ontology annotations

Inflammation of the RETINA. It is rarely limited to the retina, but is commonly associated with diseases of the choroid (CHORIORETINITIS) and of the OPTIC DISK (neuroretinitis).

Identifier: DOID:3612
Parent terms: is a retinal disease
Child terms with annotated genes: cytomegalovirus retinitis (5); acute retinal necrosis syndrome (3); chorioretinitis (5); Experimental Autoimmune Uveoretinitis (13)
Evidence codes: IDA direct assay; ISO sequence orthology

Genes annotated directly (9):
- Ccl2 (C-C motif chemokine ligand 2): ISO PMID:25159208
- Ccr2 (C-C motif chemokine receptor 2): ISO PMID:24142887
- Crh (corticotropin releasing hormone): ISO from CTD PMID:11384150
- Cx3cr1 (C-X3-C motif chemokine receptor 1): ISO PMID:24142887
- Hk1 (hexokinase 1): ISO from ClinVar PMID:25741868
- Ift172 (intraflagellar transport 172): ISO from ClinVar PMID:25741868
- Il1b (interleukin 1 beta): ISO PMID:9008627
- Mif (macrophage migration inhibitory factor): IDA PMID:10617911
- Ndp (norrin cystine knot growth factor NDP): ISO from CTD PMID:29654250

Further genes annotated to more specific terms (17):
- Ifng (interferon gamma)
- Stat3 (signal transducer and activator of transcription 3)
- Itga2 (integrin subunit alpha 2)
- Cd40lg (CD40 ligand)
- Tnf (tumor necrosis factor)
- Cfb (complement factor B)
- Tnfrsf1a (TNF receptor superfamily member 1A)
- Icam1 (intercellular adhesion molecule 1)
- Col2a1 (collagen type II alpha 1 chain)
- Il4 (interleukin 4)
- Ace2 (angiotensin converting enzyme 2)
- Il10 (interleukin 10)
- Il2 (interleukin 2)
- C3 (complement C3)
- Il6 (interleukin 6)
- RT1-CE13 (RT1 class I, locus CE13)
- Ripk3 (receptor-interacting serine-threonine kinase 3)
